Organism: Homo sapiens
Source: Harmonizome dataset NURSA Protein Complexes
Set type: protein complex
Association: protein-protein complex associations by identification of protein in complex recovered using IP-MS
Measurement: protein complex by immuno-precipitation followed by mass spectrometry

Genes (202):
ACTB ACTBL2 ACTL6A ALYREF AP3S1 ARHGEF2 ATXN10 B3GLCT CCDC87 CCT2 CCT6A CCT7 CDC5L CEP170 CFL2 CHRAC1 CHTOP CKAP5 CLASP1 CLASP2 CLTC CLTCL1 CNOT1 CNOT2 CNOT9
COPZ1 CTNND1 CYP2E1 DBT DCD DCP1A DDB1 DDX17 DDX19A DDX3Y DDX5 DDX52 DHX15 DHX9 DIAPH3 DIDO1 DLAT DLD DLST DSG1 DSP DYNC1H1 EDC3 EDC4 EEF1A1
EEF1D EEF1G EIF2S1 EIF3F EIF4A2 EIF4A3 ELOA EML3 EP400 EPRS1 EXOSC6 FHL3 FIP1L1 GAPDH GATAD2A GATAD2B GTF2I GTF3C1 GTF3C2 GTF3C3 GTF3C4 H2AC8 H2BC10 HCFC1 HDAC1
HEATR5A HELLS HIRA HNRNPK HNRNPM HNRNPR HNRNPU HRNR HSP90AA1 HSP90AB1 HSPA1A HSPA1B HSPA1L HSPA5 HSPA8 HSPB1 IARS1 IFI16 ILF3 KARS1 KDM3B KGD4 KIF23 KIFC1 KPNB1
LARS1 LMNA MAGED2 MAP2K2 MAP2K7 MARS1 MATR3 MED4 MED9 MRGBP MTA2 MVP MYH9 NDRG1 NIBAN2 NPM1 NUMA1 NUP153 NUP214 NUP88 OGDH OGDHL PABPC1 PARP1 PBRM1
PCBP1 PCBP2 PCMT1 PDHA1 PDHB PDHX PLOD3 PNO1 POLR1G PRDX1 PUF60 RAB14 RAB1A RACGAP1 RANGAP1 RARS1 RFC1 RFC2 RFC4 RFC5 RFX1 RFX5 RIF1 RPL11 RPL7
RPL8 RPLP0 RPLP2 RPS14 RPS27A RPS3 RPS8 RRN3 RUVBL1 RUVBL2 RXRB S100A9 SAR1B SEPTIN10 SEPTIN9 SF3B2 SF3B3 SHROOM3 SIN3A SMARCA1 SMARCC2 SMC1A SMC3 SNRPA1 SNRPB
SP1 SYDE1 SYMPK TARDBP TCOF1 TMCO4 TMPO TOP2A TP53BP1 TPR TRIM28 TRIP13 TRRAP TUBA1B TUBA1C TUBA3E TUBB TUBB3 TUBB4B TUBB6 U2AF1 UBAP2L VIM WIZ WRNIP1
XPO1 XRCC6

Set: BL2294 (EDC4)
